Compound: RASAGILINE
Species: Homo sapiens
Database: DGIdb

Targets (6):
- ABCB1 (ATP binding cassette subfamily B member 1): PharmGKB
- ABCC2 (ATP binding cassette subfamily C member 2): PharmGKB
- COMT (catechol-O-methyltransferase): PharmGKB
- DRD2 (dopamine receptor D2): PharmGKB
- MAOB (monoamine oxidase B): inhibitor; ChEMBL, GuideToPharmacology, TEND, TdgClinicalTrial
- SLC22A1 (solute carrier family 22 member 1): PharmGKB
